# TNFRSF1B

Organism: Homo sapiens
Source: Harmonizome dataset MSigDB Cancer Gene Co-expression Modules
Set type: co-expressed gene
Association: gene-gene associations by co-expression of genes across collections of microarray samples
Measurement: gene expression by microarray or RNA-seq

tumor necrosis factor receptor superfamily, member 1B. The protein encoded by this gene is a member of the TNF-receptor superfamily. This protein and TNF-receptor 1 form a heterocomplex that mediates the recruitment of two anti-apoptotic proteins, c-IAP1 and c-IAP2, which possess E3 ubiquitin ligase activity. The function of IAPs in TNF-receptor signalling is unknown, however, c-IAP1 is thought to potentiate TNF-induced apoptosis by the ubiquitination and degradation of TNF-receptor-associated factor 2, which mediates anti-apoptotic signals. Knockout studies in mice also suggest a role of this protein in protecting neurons from apoptosis by stimulating antioxidative pathways. [provided by RefSeq, Jul 2008] (NCBI Entrez Gene Database, 7133)

Genes (65):
ADGRE1 CMTM6 PYCARD LILRB2 FCER1G TNFRSF1B TLR2 HSD17B11 NAGK DPEP2 LST1 CTSS RHOG LILRA6 CPVL STXBP2 DOK2 CYBB CLEC4A CD1D RIN3 DUSP1 LILRA1 LILRB3 RNF130
TCIRG1 SH3BGRL3 IGSF6 ARPC1B SLC7A7 CCR1 S100A4 NOD2 THEMIS2 AIF1 MS4A6A LILRB1 COTL1 PECAM1 FCN1 TBXAS1 PILRA ITGB2 FGL2 AOAH LILRA2 LILRA3 TYROBP PPT1 PSAP
TYMP ARRB2 ADA2 AP1S2 CFP HCK TMEM127 RGS2 NCF2 GMIP MYD88 FGR CASP1 PSTPIP1 CNPY3

Link: http://www.broadinstitute.org/gsea/msigdb/cards/GNF2_TNFRSF1B
